Gene list: TG(18:1(9Z)/22:2(13Z,16Z)/22:5(7Z,10Z,13Z,16Z,19Z))
Species: Homo sapiens
Database: Harmonizome dataset HMDB Metabolites of Enzymes
Link: http://www.hmdb.ca/metabolites/HMDB50118
Set type: metabolite
Association: protein-metabolite associations by manual literature curation
Measurement: association by literature curation

Genes (34):
CES1, LPL, CPT1B, P4HB, APOA5, APOE, LIPC, MOGAT2, APOA1, MGLL, DGAT2, APOC3, DGAT1, CPT1A, LIPA, CEL, PNLIPRP2, MTTP, APOB, PNLIPRP1, PNPLA3, LIPE, CD36, PNLIP, PNPLA4,
LIPG, LIPF, MOGAT3, CPT2, MOGAT1, CETP, APOA4, SLC27A1, PLB1
